Gene list: pallister-hall syndrome
Species: Homo sapiens
Database: Harmonizome dataset DISEASES Text-mining Gene-Disease Association Evidence Scores
Description: OMIM mapping confirmed by DO. [SN]. (Human Disease Ontology, DOID_9248)
Set type: disease
Association: gene-disease associations from automated text-mining of biomedical literature
Measurement: association by text-mining

Genes (30):
- GLI3 (GLI family zinc finger 3)
- KLF10 (KLF transcription factor 10)
- MECOM (MDS1 and EVI1 complex locus)
- KIF7 (kinesin family member 7)
- SHH (sonic hedgehog signaling molecule)
- MKKS (MKKS centrosomal shuttling protein)
- HCN3 (hyperpolarization activated cyclic nucleotide gated potassium channel 3)
- SAP18 (Sin3A associated protein 18)
- GAS1 (growth arrest specific 1)
- KIF27 (kinesin family member 27)
- PTCH1 (patched 1)
- ZIC3 (Zic family zinc finger 3)
- SMO (smoothened, frizzled class receptor)
- RAB23 (RAB23, member RAS oncogene family)
- CDON (cell adhesion associated, oncogene regulated)
- CCM2 (CCM2 scaffold protein)
- GLI1 (GLI family zinc finger 1)
- PTCH2 (patched 2)
- HIP1 (huntingtin interacting protein 1)
- LRP2 (LDL receptor related protein 2)
- ZIC2 (Zic family zinc finger 2)
- WNT11 (Wnt family member 11)
- SIX3 (SIX homeobox 3)
- MEGF6 (multiple EGF like domains 6)
- DHCR7 (7-dehydrocholesterol reductase)
- GLI2 (GLI family zinc finger 2)
- ALLC (allantoicase)
- PTPA (protein phosphatase 2 phosphatase activator)
- POMC (proopiomelanocortin)
- TBX1 (T-box transcription factor 1)
